Relations of Homo sapiens EPB41L4A-AS1 in MSigDB transcription factor motif sets, through Pathway Commons

EPB41L4A-AS1 has its expression controlled by LEF1.